Organism: Xenopus laevis
Source: Gene Ontology annotations
Aspect: molecular function
Evidence codes: IEA electronic annotation

Genes annotated directly (1):
- tars1.L (threonyl-tRNA synthetase 1 L homeolog): enables, IEA

GO term: threonine-tRNA ligase activity
Catalysis of the reaction: ATP + L-threonine + tRNA(Thr) = AMP + diphosphate + L-threonyl-tRNA(Thr).
Identifier: GO:0004829
Synonyms: threonyl-tRNA synthetase activity
Parent terms: is a aminoacyl-tRNA ligase activity
